# GO0002281 macrophage activation involved in immune response

Organism: Homo sapiens
Source: miEAA, miRWalk GO mature

microRNAs (17):
- hsa-miR-1-3p
- hsa-miR-124-3p
- hsa-miR-186-5p
- hsa-miR-193b-3p
- hsa-miR-205-5p
- hsa-miR-21-5p
- hsa-miR-22-3p
- hsa-miR-221-3p
- hsa-miR-25-3p
- hsa-miR-31-5p
- hsa-miR-32-5p
- hsa-miR-331-3p
- hsa-miR-335-5p
- hsa-miR-342-3p
- hsa-miR-615-3p
- hsa-miR-96-5p
- hsa-miR-99b-3p
